microRNA set: Infection
Species: Mus musculus
Database: miEAA, miRWalk Diseases mature

microRNAs (3):
- mmu-miR-146a-5p
- mmu-miR-155-5p
- mmu-miR-1a-3p
